GO term: autophagosome maturation
Species: Gallus gallus
Database: Gene Ontology annotations
Description: Removal of PI3P and Atg8/LC3 after the closure of the phagophore and before the fusion with the endosome/lysosome (e.g. mammals and insects) or vacuole (yeast), and that very likely destabilizes other Atg proteins and thus enables their efficient dissociation and recycling.
Identifier: GO:0097352
Synonyms: autophagic vacuole fusion; autophagic vacuole maturation
Parent terms: is a protein-containing complex disassembly; part of macroautophagy
Child terms with annotated genes: autophagosome membrane docking (6)
Aspect: biological process
Evidence codes: IBA biological aspect of ancestor; IEA electronic annotation; ISS sequence or structural similarity

Genes annotated directly (4):
- SNX14 (sorting nexin 14): involved in, IBA; IEA
- TECPR1 (tectonin beta-propeller repeat containing 1): involved in, IBA; IEA; ISS
- LAMP2 (lysosomal associated membrane protein 2): involved in, IBA; IEA; ISS
- RUBCNL (rubicon like autophagy enhancer): involved in, IBA; IEA

Genes annotated directly: involved in, IEA (16):
- CHMP2A (charged multivesicular body protein 2A)
- UVRAG (UV radiation resistance associated)
- BECN1 (beclin 1)
- PIK3R4 (phosphoinositide-3-kinase regulatory subunit 4)
- CHMP1B (charged multivesicular body protein 1B)
- CHMP4C (charged multivesicular body protein 4C)
- VPS16 (VPS16 core subunit of CORVET and HOPS complexes)
- UBQLN1 (ubiquilin 1)
- CHMP5 (charged multivesicular body protein 5)
- CHMP3 (charged multivesicular body protein 3)
- SNAP29 (synaptosome associated protein 29)
- CHMP2B (charged multivesicular body protein 2B)
- CHMP7 (charged multivesicular body protein 7)
- STX17 (syntaxin 17)
- ATG14 (autophagy related 14)
- VPS33A (VPS33A core subunit of CORVET and HOPS)

Genes annotated directly: involved in, IBA (9):
MFSD8, ATP6V0A4, ATP6V0A1, ATP6V0A2, GABARAPL2, MAP1LC3B, TCIRG1, VCP, SPATA5L1

Further genes annotated to more specific terms (3):
CALM1, ATP2A2, VMP1
